somite 05 dermomyotome
Mus musculus, Alliance of Genome Resources curated wild-type expression

Identifier: EMAPA:16414
Parent terms: part of somite 05; part of trunk dermomyotome
Aspect: anatomical structure

Genes expressed here (1):
- Dll1 (delta like canonical Notch ligand 1): (TS17, RNA in situ) PMID:7671806
